Organism: Homo sapiens
Source: Alliance of Genome Resources disease annotations
Evidence codes: IAGP association of genotype and phenotype

Associated genes (2):
- MTHFR (methylenetetrahydrofolate reductase): implicated, IAGP PMID:18454680
- IRF1 (interferon regulatory factor 1): implicated, IAGP PMID:18454680

Disease: smallpox
A viral infectious disease that results in infection located in skin, has material basis in Variola virus (Orthopoxvirus variola), which is transmitted by droplets from oral, nasal or pharyngeal mucosa, transmitted by contact with the body fluids, or transmitted by fomites. The infection results in formation of lesions, first on the face, hands and forearms and later on the trunk.
Identifier: DOID:8736
Synonyms: variola; variolas
Parent terms: is a milker's nodule; is a Viral Skin Diseases
